dinucleotide phosphatase activity
Homo sapiens, Gene Ontology annotations

Catalysis of the reaction: a dinucleotide + H2O = 2 mononucleotides.

Identifier: GO:0004551
Synonyms: nucleotide pyrophosphatase activity
Parent terms: is a pyrophosphatase activity
Child terms with annotated genes: NAD+ diphosphatase activity (4); NADPH pyrophosphatase activity (2); NADH pyrophosphatase activity (6); FAD diphosphatase activity (2)
Aspect: molecular function
Evidence codes: IBA biological aspect of ancestor; IDA direct assay

Genes annotated directly (1):
- ENPP1 (ectonucleotide pyrophosphatase/phosphodiesterase 1): enables, IDA PMID:12746903; IBA

Shown not to apply (2):
- CILP (cartilage intermediate layer protein): enables, IDA PMID:12746903
- CILP2 (cartilage intermediate layer protein 2): enables, IDA PMID:12746903

Further genes annotated to more specific terms (7):
FLAD1, NUDT17, NUDT6, NUDT12, SELENOO, ENPP5, NUDT13
